GO term: endothelial microparticle
Species: Macaca mulatta
Database: Gene Ontology annotations
Description: A blood microparticle that is derived from, and contains membrane receptors as well as other proteins characteristic of, an endothelial cell.
Identifier: GO:0072563
Parent terms: is a blood microparticle
Aspect: cellular component
Evidence codes: IEA electronic annotation

Genes annotated directly (1):
- ENG (endoglin): located in, IEA
